Term: familial atrial fibrillation
Species: Homo sapiens
Database: DISEASES (Jensen lab), knowledge channel; confidence from 1 to 5
Description: An atrial fibrillation that has material basis in autosomal dominant inheritance of the familial atrial fibrillation (ATFB) genes.
Identifier: DOID:0050650
Synonyms: ATFB; familial atrial fibrillations
Parent terms: is a atrial fibrillation

Genes annotated directly (2):
- TBX5 (T-box transcription factor 5): confidence 4, UniProtKB-KW
- ZFHX3 (zinc finger homeobox 3): confidence 4, UniProtKB-KW

Genes annotated directly: confidence 5, MedlinePlus | confidence 4, UniProtKB-KW (14):
SCN2B, KCNE2, ABCC9, SCN1B, NPPA, MYL4, SCN5A, NUP155, KCNJ2, SCN3B, KCNQ1, GJA5, SCN4B, KCNA5

Genes annotated directly: confidence 5, MedlinePlus (5):
KCNH2, LMNA, NKX2-5, PRKAG2, RYR2
